Organism: Caenorhabditis elegans
Source: WormBase anatomy annotations

Genes expressed here (2):
- ptr-10 (SSD domain-containing protein): WBPaper00031917
- tkr-1 (putative G-protein coupled receptor tkr-1): WBPaper00002318

Structure: ADEsoR
Anterior deirid socket, right
Identifier: WBbt:0005603
Parent terms: is a ADE socket cell; part of lateral ganglion right; part of anterior deirid sensillum
